glycoside catabolic process
Bos taurus, Gene Ontology annotations

The chemical reactions and pathways resulting in the breakdown of glycosides, compounds in which a glycosyl group is substituted into a hydroxyl, thiol or selenol group in another compound.

Identifier: GO:0016139
Synonyms: glycoside breakdown; glycoside catabolism; glycoside degradation; O-glycoside breakdown; O-glycoside catabolic process; O-glycoside catabolism
Parent terms: is a glycoside metabolic process; is a glycosyl compound catabolic process
Aspect: biological process
Evidence codes: IBA biological aspect of ancestor; IEA electronic annotation

Genes annotated directly (5):
- FUCA1 (alpha-L-fucosidase 1): involved in, IBA; IEA
- FUCA2 (alpha-L-fucosidase 2): involved in, IBA; IEA
- GBA2 (glucosylceramidase beta 2): involved in, IEA
- GLA (galactosidase alpha): involved in, IBA
- NAGA (alpha-N-acetylgalactosaminidase): involved in, IBA
